Organism: Homo sapiens
Source: Harmonizome dataset GeneRIF Biological Term Annotations
Set type: biological term
Association: gene-biological term associations from literature-supported statements describing functions of genes
Measurement: association by literature curation

Genes (1896):
A2M, AAAS, AASDH, ABCA1, ABCA2, ABCA7, ABCB1, ABCC1, ABCC2, ABCC3, ABCC6, ABCD1, ABCE1, ABCG1, ABCG2, ABHD6, ABI1, ACACA, ACACB, ACAT1, ACE2, ACHE, ACKR3, ACP3, ACP5,
ACSL1, ACTA1, ACTA2, ACVR1, ACVR1B, ACVR2A, ACVR2B, ADA, ADAM10, ADAM12, ADAM15, ADAM17, ADAM8, ADAMDEC1, ADAMTS1, ADAMTS18, ADAMTS4, ADAMTSL3, ADCYAP1, ADH4, ADIPOQ, ADIRF, ADM, ADM2, ADRA1A,
ADRB2, ADRB3, ADRM1, AFDN, AGER, AGMAT, AGO1, AGO2, AGR2, AGTR1, AGTR2, AGTRAP, AHCY, AHR, AIMP1, AIMP2, AIRE, AKR1B1, AKR1B15, AKR1C3, AKT1, ALDH1A1, ALDH1L1, ALDH3A1, ALDH3B1,
ALDOB, ALK, ALOX12, ALOX15, ALOX5, AMFR, ANGPT1, ANGPT2, ANGPT4, ANKH, ANKRD30A, ANO1, ANO5, ANO7, ANPEP, ANXA1, ANXA3, ANXA5, AOC2, AOC3, AOPEP, AP1M2, AP1S2, APAF1, APC,
APEX1, APOA1, APOE, APOM, APP, APPL1, APRG1, AQP1, AQP3, AQP4, AR, ARF6, ARG1, ARG2, ARHGAP21, ARHGAP26, ARHGDIA, ARHGEF15, ARHGEF25, ARID1A, ARID3B, ARID4B, ARSB, ARSG, ASAH1,
ASNS, ASS1, ATAD2, ATF1, ATF2, ATF3, ATG5, ATG9A, ATG9B, ATOH1, ATP1B1, ATP2B4, ATP5F1B, ATP5F1E, ATP7A, AURKA, AURKB, AXL, AZGP1, B2M, B3GALT4, B3GALT5, B3GLCT, B3GNT2, B9D2,
BAD, BAG1, BAG3, BAK1, BAX, BBC3, BBS9, BCAS2, BCHE, BCL2, BCL2L1, BCL2L11, BCL2L12, BCL6, BCL7A, BDKRB1, BDKRB2, BDNF, BECN1, BEST1, BHLHE40, BIK, BIRC5, BLCAP, BMAL1,
BMI1, BMP2, BMP4, BMP5, BMPR2, BPIFA1, BPIFA2, BRAF, BRCA1, BRCA2, BRF2, BSG, BTLA, C16orf89, C1QBP, C1QTNF1, C1QTNF5, C5AR1, CA1, CA12, CA4, CA7, CA9, CABYR, CACNA1C,
CACYBP, CADM1, CAGE1, CALB1, CALCA, CAMP, CAPG, CAPNS1, CASP2, CASP3, CASP6, CASP8, CASR, CAV1, CBS, CBX3, CBX7, CCKBR, CCL18, CCL19, CCL2, CCL20, CCL21, CCL3, CCL5,
CCN2, CCN4, CCNA2, CCNB3, CCND1, CCND3, CCNDBP1, CCNE1, CCNH, CCNT1, CCR10, CCR5, CCR6, CCR7, CCT3, CD14, CD163, CD1A, CD1C, CD1D, CD209, CD24, CD247, CD248, CD274,
CD276, CD38, CD4, CD40, CD40LG, CD44, CD46, CD55, CD59, CD69, CD7, CD74, CD81, CD82, CD9, CDC42BPA, CDC73, CDCA8, CDH1, CDH13, CDH17, CDH2, CDHR5, CDK1, CDK18,
CDK2, CDK4, CDK5, CDK7, CDKN1A, CDKN1B, CDKN2A, CDKN2B, CDKN2B-AS1, CDKN2D, CDNF, CDX2, CEACAM1, CEACAM6, CEBPB, CEMIP, CENPH, CEP55, CERS1, CES2, CES3, CFH, CFI, CFL1, CFL2,
CFLAR, CFTR, CHFR, CHGA, CHI3L1, CHL1, CHRDL2, CHRNA7, CIDEC, CISH, CIZ1, CKB, CKS1B, CLCA2, CLCN7, CLDN1, CLDN18, CLDN2, CLDN3, CLDN4, CLDN7, CLEC10A, CLEC12A, CLEC3B, CLOCK,
CLU, CNN1, COL18A1, COL1A1, COL1A2, COL4A3, COL4A6, COLEC12, COMMD1, COMP, COPA, COPG2IT1, COPS5, CORT, CPA4, CPT1A, CRABP2, CREB3L3, CRH, CRHBP, CRHR1, CRHR2, CRIP2, CRP, CRYAB,
CRYBG1, CRYM, CSE1L, CSF1, CSF1R, CSMD1, CSPG4, CST3, CST6, CSTA, CSTP1, CTCF, CTCFL, CTH, CTNNA1, CTNNB1, CTNNBIP1, CTNND1, CTSB, CTSD, CTSH, CTSL, CTSS, CTTN, CUL1,
CUTA, CXADR, CXCL10, CXCL11, CXCL12, CXCL13, CXCL16, CXCL5, CXCL6, CXCL8, CXCL9, CXCR1, CXCR2, CXCR4, CXCR5, CXCR6, CYGB, CYP11A1, CYP19A1, CYP1A1, CYP1A2, CYP1B1, CYP26B1, CYP27A1, CYP27B1,
CYP2A6, CYP2C19, CYP2C8, CYP2C9, CYP2D6, CYP2E1, CYP2J2, CYP3A4, CYSLTR1, CYSLTR2, CYTH3, CYTL1, DAB2, DACH1, DAG1, DAPK1, DBI, DBN1, DBNL, DCN, DCPS, DCX, DDR1, DDX43, DDX53,
DEF6, DEFA1, DEFA3, DEFB4A, DEPP1, DEPTOR, DES, DGCR8, DHCR24, DIABLO, DICER1, DIO1, DIO2, DIO3, DKK1, DKK3, DLC1, DLEC1, DLL1, DLX3, DLX5, DMBT1, DMKN, DMPK, DNAJC6,
DNM1, DNM3, DNMT1, DNMT3A, DNMT3B, DNPEP, DOK5, DPPA2, DPT, DRAXIN, DROSHA, DSG1, DUOX1, DUOX2, DUSP5, DUX4L1, DYNC1I1, E2F1, E2F2, EBAG9, EBI3, EDN1, EDNRA, EDNRB, EEF1A1,
EEF1A2, EEF1E1, EFNA4, EFNB2, EGF, EGFL6, EGFL7, EGFR, EGR1, EHMT1, EIF2AK2, EIF2S1, EIF3F, EIF4E, EIF4EBP1, ELAVL1, ELAVL4, ELK1, ELN, EMD, ENG, ENO1, ENPP1, ENPP2, ENTPD1,
EPAS1, EPB41L3, EPCAM, EPHA10, EPHA2, EPHB4, EPHX1, EPHX2, EPO, ERAP1, ERAP2, ERBB2, ERBB3, ERBB4, ERCC1, ERCC2, ERG, ERGIC1, ERRFI1, ERVW-1, ESR1, ESR2, ESRP1, ESRRA, ETS1,
ETV4, EVA1A, EVA1C, EZH2, EZR, F13A1, F2, F2R, F2RL1, F3, FABP1, FABP4, FABP5, FABP7, FADS3, FAH, FAM3C, FANCD2, FAP, FAR1, FAR2, FAS, FASLG, FASN, FBLN1,
FBLN5, FBN1, FBXO11, FBXW12, FCAMR, FCAR, FCGBP, FCGR2B, FCGR3B, FEN1, FERMT2, FERMT3, FGB, FGF1, FGF12, FGF2, FGF21, FGF8, FGFR2, FGFR3, FGFR4, FHIT, FHL1, FKBP4, FLNA,
FLT1, FMNL1, FMR1, FNDC5, FNTB, FOLH1, FOS, FOSB, FOSL1, FOXA1, FOXA2, FOXE1, FOXM1, FOXO1, FOXO3, FOXP3, FPGS, FPR2, FREM1, FSCN1, FST, FSTL1, FTO, FUBP1, FUS,
FUT4, FUT6, FXN, FXYD1, FXYD2, FZD1, G6PD, GAB2, GABBR1, GABPA, GABRA1, GABRB3, GAD2, GADD45A, GALNT5, GAP43, GAPDH, GAS5, GAST, GATA3, GATA6, GBA1, GCG, GCLM, GCNT1,
GCRG224, GCSAM, GDF15, GDF3, GDPD5, GEMIN2, GFAP, GFPT1, GFUS, GGA3, GGCT, GGCX, GGH, GGT1, GH1, GHRH, GHRHR, GHRL, GHSR, GIPC1, GJA1, GJB1, GJB2, GJC1, GKN1,
GLCE, GLI1, GLO1, GLP1R, GLS, GLUL, GMFG, GNAI1, GNAI2, GNAI3, GNAS, GNAT1, GNL3, GNRH2, GOLM1, GOT1, GPAT3, GPBAR1, GPC3, GPD1L, GPER1, GPR151, GPR55, GPRC6A, GPSM2,
GPX1, GPX3, GRAMD4, GREM1, GRHPR, GRIA2, GRK2, GRXCR1, GSK3A, GSK3B, GSN, GSS, GSTK1, GSTM1, GSTP1, GSTT1, GTSE1, GUCY2C, GUSB, H19, HAMP, HAPLN1, HBEGF, HCAR1, HDAC1,
HDAC2, HDAC3, HDAC5, HDAC8, HDGF, HEMGN, HEMK2, HERC4, HERC6, HEXB, HEXIM1, HFE, HFM1, HGF, HIF1A, HINT1, HIPK2, HJV, HK2, HLA-G, HM13, HMGA2, HMGB1, HMMR, HMOX1,
HNF1A-AS1, HNRNPA1, HOTAIR, HOXA13, HOXA5, HOXB5, HOXC13, HOXD10, HOXD13, HP, HPN, HPSE, HPSE2, HRAS, HS3ST5, HSD11B1, HSD17B1, HSD17B2, HSD17B6, HSD3B2, HSDL1, HSP90AA1, HSP90AB1, HSPA1A, HSPA1B,
HSPA2, HSPA4, HSPA5, HSPA8, HSPB1, HSPB2, HSPD1, HSPG2, HTR1D, HTR3A, HTR3B, HTR4, HTR7, HTRA1, HTRA2, HTRA4, HTT, HYAL1, HYAL2, ICAM1, ICOS, ID1, ID2, ID4, IDE,
IDO1, IFI27, IFITM3, IFNAR1, IFNB1, IFNG, IFNL3, IGF1, IGF2, IGF2R, IGFBP2, IGFBP3, IGFBP5, IHH, IL10, IL12A, IL15, IL17A, IL17B, IL17RA, IL18, IL1A, IL1B, IL1R1, IL1R2,
IL1RN, IL22, IL23A, IL2RA, IL32, IL33, IL34, IL4, IL4I1, IL5, IL6, IL6R, ILK, ING1, ING4, INHA, INHBA, INPP5E, INS, INSL3, INSR, IRF4, IRS1, ISG15, ISL2,
ISM2, ITGA3, ITGA4, ITGA5, ITGA8, ITGAL, ITGAV, ITGB1, ITGB6, ITGB8, ITLN1, ITPA, JAG1, JAG2, JAKMIP2, JMY, JTB, JUN, JUP, KAT8, KCNH1, KCNH5, KCNJ11, KCNJ2, KCNK12,
KCNK13, KCNQ1, KCNS3, KDM1A, KDM3A, KDM4B, KDR, KHDC3L, KIF1B, KIF22, KIF3B, KISS1, KISS1R, KIT, KITLG, KLF15, KLF4, KLF5, KLF7, KLHL1, KLHL5, KLK10, KLK13, KLK14, KLK3,
KLK6, KLKB1, KLRB1, KLRK1, KNG1, KRAS, KRIT1, KRT19, L3MBTL1, LACRT, LAMA2, LAMA3, LAMA4, LAMA5, LAMB3, LAMC2, LAMP2, LAPTM4B, LASP1, LCE1A, LCE1B, LCE1C, LCE1D, LCE1E, LCE1F,
LCE2A, LCE2B, LCE2C, LCE2D, LCE3A, LCE3B, LCE3C, LCE3D, LCE3E, LCE4A, LCE5A, LCLAT1, LCN2, LDHA, LDHB, LDHC, LDHD, LEF1, LEP, LEPR, LETMD1, LGALS1, LGALS3, LGALS3BP, LGALS9,
LGR5, LHB, LHCGR, LHFPL1, LIF, LIMS1, LIN28A, LIPE, LMAN1, LMNA, LMNB1, LMTK2, LOX, LOXL1, LOXL2, LPIN1, LPL, LRIG1, LRIG2, LRP1B, LRRC19, LTB4R, LTBP4, LUM, LVRN,
LXN, MACC1, MAD1L1, MAGED2, MAGT1, MAK, MAL2, MALAT1, MAP1LC3A, MAP1LC3B, MAP1S, MAP2, MAP3K5, MAP4, MAPK1, MAPK14, MAPK3, MAPK7, MAPK8, MAPK9, MASP1, MAST4, MAT2A, MAZ, MBNL1,
MBOAT4, MC1R, MCL1, MCM7, MCU, MDK, MDM2, MDM4, MECOM, MECP2, MED19, MEF2A, MEF2C, MEF2D, MEN1, MEST, MESTIT1, MET, MGARP, MGMT, MIDN, MIEF1, MIEF2, MIER1, MIF,
MIG7, MIP, MIR1-1, MIR100, MIR101-1, MIR101-2, MIR106A, MIR106B, MIR107, MIR10A, MIR10B, MIR124-1, MIR124-2, MIR124-3, MIR125B1, MIR125B2, MIR126, MIR1287, MIR130A, MIR132, MIR133A1, MIR133B, MIR135B, MIR143, MIR144,
MIR145, MIR146A, MIR147B, MIR148A, MIR152, MIR155, MIR15A, MIR15B, MIR16-1, MIR17, MIR181B1, MIR181B2, MIR182, MIR18A, MIR191, MIR192, MIR195, MIR196A1, MIR196A2, MIR199B, MIR203A, MIR204, MIR205, MIR21, MIR212,
MIR218-1, MIR221, MIR222, MIR223, MIR224, MIR23A, MIR24-1, MIR25, MIR27A, MIR27B, MIR29C, MIR302A, MIR30A, MIR31, MIR340, MIR342, MIR34A, MIR370, MIR375, MIR378A, MIR429, MIR449A, MIR497, MIR518B, MIR573,
MIR657, MIR9-1, MIR93, MIR99A, MIRLET7A1, MIRLET7A3, MITF, MKI67, MKRN2, MLC1, MLH1, MLH3, MMP1, MMP10, MMP12, MMP13, MMP14, MMP15, MMP16, MMP2, MMP28, MMP3, MMP7, MMP8, MMP9,
MOGAT2, MPG, MRAP, MRAP2, MRE11, MSH2, MSI1, MSLN, MSMB, MSRB2, MST1R, MT-ND1, MTA2, MTAP, MTBP, MTDH, MTHFR, MTMR1, MTOR, MTSS1, MUC1, MUC15, MUC19, MUC2, MUC5AC,
MUC6, MUCL1, MUCL3, MUS81, MUTYH, MYC, MYCN, MYCT1, MYH11, MYH9, MYL2, NACA, NADK2, NAGS, NAMPT, NANOG, NANOS2, NASP, NAT1, NAT2, NBPF3, NCAM1, NCK1, NCOA6, NCOR1,
NDC80, NDRG2, NDUFA13, NECTIN2, NEK6, NES, NET1, NEU2, NEURL1B, NEWENTRY, NF1, NF2, NFATC2, NFE2L2, NFKB1, NFKBIA, NGB, NGF, NGFR, NHERF1, NKRF, NKX2-1, NKX2-3, NLRC5, NLRP1,
NLRP3, NLRP7, NME1, NMS, NOB1, NOBOX, NOD1, NOD2, NOG, NOS1, NOS2, NOS3, NOTCH1, NOTCH2, NOTCH3, NOTCH4, NOX1, NOX4, NPBWR1, NPBWR2, NPSR1, NPY, NPY2R, NR0B1, NR1H2,
NR1H3, NR1H4, NR3C1, NR3C2, NR4A3, NR5A1, NRCAM, NRF1, NRP1, NSDHL, NTN1, NTN4, NTRK1, NTS, NUCB2, NUCKS1, NUCLEOLIN, NUDT6, NUF2, OGG1, OGN, OLFM4, OPN5, OPRM1, OR51E2,
ORAI1, OSCP1, OSR1, OXSR1, P2RX7, P2RY1, P2RY11, P2RY2, P2RY4, P2RY6, P4HA2, PA2G4, PABPC1L, PADI2, PADI4, PAK6, PALLD, PANX1, PANX2, PAPPA, PAPSS1, PARK7, PARP1, PAX2, PAX6,
PBOV1, PCA3, PCDH10, PCDH7, PCK1, PCNA, PCOLCE, PCSK5, PCSK9, PDCD1, PDE5A, PDE8B, PDGFC, PDGFD, PDGFRA, PDGFRB, PDLIM5, PDPN, PDYN, PEA15, PEBP1, PECAM1, PEG10, PENK, PER3,
PGD, PGF, PGR, PGRMC1, PHB1, PHPT1, PI3, PIK3C3, PIK3CA, PIK3CD, PIK3CG, PIK3R1, PIM1, PIN1, PINK1, PKIB, PKNOX1, PLA2G10, PLA2G2A, PLA2G2D, PLA2G3, PLA2G6, PLA2G7, PLAC1, PLAGL1,
PLAT, PLAU, PLAUR, PLCD1, PLG, PLIN1, PLIN5, PLK1, PLSCR1, PLXND1, PMEPA1, PML, PNKD, PNOC, POLDIP3, POLR1H, PON1, PON2, PON3, POPDC1, POSTN, POU5F1, PPARD, PPARG, PPARGC1A,
PPARGC1B, PPBP, PPM1D, PPP1R13B, PPP1R14B, PPP1R26, PPP1R9A, PPP3CA, PPP6C, PRAF2, PRDX1, PRDX2, PRDX3, PRDX5, PRDX6, PRF1, PRKAA2, PRKAB1, PRKACA, PRKACB, PRKACG, PRKAR1A, PRKCA, PRKCD, PRKCZ,
PRKD1, PRKDC, PRL, PRLR, PRMT5, PRND, PRNP, PROC, PROKR1, PROKR2, PROM1, PROM2, PRPF19, PRSS50, PRSS55, PRSS8, PRUNE2, PSCA, PSEN1, PSEN2, PSMD10, PSME3, PSMG2, PTCH1, PTEN,
PTGER2, PTGER3, PTGES, PTGIS, PTGS1, PTGS2, PTHLH, PTK2, PTN, PTP4A3, PTPN1, PTPN2, PTPRK, PTPRZ1, PTTG1, PVT1, PYCARD, QKI, RAB39B, RAC1, RACK1, RAD17, RAD18, RAD23B, RAD51,
RAD51AP1, RAN, RAP1B, RAPGEF1, RARB, RASL10B, RASL11B, RASSF1, RB1, RB1CC1, RBBP4, RBBP7, RBBP9, RBFOX2, RBM5, RBMX, RBP4, RBPMS2, RCAN1, RCBTB1, RCBTB2, RDH11, RDH12, RDH14, RECK,
REEP1, REEP2, RELA, RET, RETN, RFX7, RGMA, RGMB, RGS21, RHO, RHOA, RHOC, RIGI, RIOX2, RIPK1, RIPK2, RIPK3, RLN1, RLN2, RLN3, RNASE3, RND3, RNPEPL1, ROBO1, ROCK1,
ROCK2, ROR1, RORA, RPGR, RPL4, RPLP0, RPN2, RPS19, RPS27, RPS6KA6, RPS6KB1, RPSA, RPTOR, RRBP1, RRM1, RTN4, RUNX2, RUNX3, RXFP1, RXRA, RYBP, RYR3, S100A11, S100A12, S100A4,
S100A8, S100A9, S100B, S100P, S1PR1, S1PR5, SAMD11, SAR1B, SART3, SATB1, SAV1, SCARB1, SCD, SCEL, SCGB1A1, SCGB1D2, SCGB1D4, SCGB2A1, SCGB2A2, SCN5A, SCNN1A, SCO1, SCO2, SDF2, SDF4,
SDHB, SECISBP2L, SECTM1, SELENBP1, SELENOP, SELENOW, SELL, SELP, SELPLG, SEMA3A, SEMG2, SENP1, SEPTIN5, SEPTIN9, SERBP1, SERP1, SERPINA1, SERPINA5, SERPINB5, SERPINE1, SERPINE2, SERPINF1, SERPINH1, SERPINI1, SETDB1,
SFN, SFRP1, SFRP2, SFRP5, SFTA2, SFTPA1, SFTPC, SFTPD, SGCE, SGMS1, SGPL1, SH2D2A, SHC1, SIAH1, SIM2, SIRT1, SIRT6, SIX1, SKIC3, SKIL, SKP2, SLC10A4, SLC10A7, SLC11A2, SLC12A7,
SLC15A2, SLC19A1, SLC19A2, SLC22A7, SLC23A2, SLC25A10, SLC25A19, SLC25A26, SLC26A4, SLC28A1, SLC29A1, SLC2A1, SLC2A11, SLC2A3, SLC2A4, SLC2A8, SLC30A10, SLC30A8, SLC34A2, SLC35F2, SLC39A9, SLC41A1, SLC45A3, SLC46A1, SLC4A4,
SLC51A, SLC51B, SLC5A1, SLC5A4, SLC5A5, SLC67A1-AS, SLC6A2, SLC6A3, SLC7A2, SLC7A5, SLCO1B1, SLCO1B3, SLCO2B1, SLCO3A1, SLCO5A1, SLIT2, SLIT3, SLPI, SMAD3, SMAD4, SMN1, SMO, SMOX, SMTNL2, SNAI1P1,
SNAI2, SNCA, SNCAIP, SNCG, SND1, SOCS1, SOCS3, SOCS5, SOCS6, SOD1, SOD2, SOD3, SORCS1, SOX2, SOX4, SOX7, SOX9, SP1, SP2, SP3, SPA17, SPARC, SPATA4, SPHK1, SPHKAP,
SPINK5, SPINT1, SPOP, SPP1, SPRR2B, SPRR3, SPRY1, SPRY2, SPTBN1, SPTLC3, SRC, SRD5A1, SREBF1, SRPX, SRSF1, SSBP1, SST, SSTR1, SSTR2, SSTR3, SSTR4, SSTR5, SSX2, SSX5, ST14,
ST3GAL3, ST3GAL4, ST3GAL6, ST6GAL1, ST6GALNAC1, ST6GALNAC6, STARD13, STAT1, STAT3, STAT5B, STC2, STIM1, STIP1, STK11IP, STK39, STMN1, STMN3, STOML2, STS, STYK1, SULT1E1, SULT2A1, SULT2B1, SUMO1, SUOX,
SUPT20H, SUV39H1, SYK, SYT5, TAC3, TACC1, TACR1, TACR3, TACSTD2, TAGLN, TARDBP, TBC1D3, TBC1D3F, TBP, TBPL2, TBX1, TCF7L2, TCIRG1, TCTA, TEK, TERF2, TERT, TFAM, TFAP2A, TFDP3,
TFF1, TFF3, TFPI2, TFR2, TFRC, TG, TGFA, TGFB1, TGFB3, TGFBI, TGFBR1, TGFBR2, TGM2, THBS1, THBS2, THRA, THRB, THY1, TIA1, TIAL1, TIMELESS, TIMM17A, TIMP1, TIMP2, TIMP3,
TIPRL, TJP1, TJP2, TK1, TLE1, TLE3, TLR1, TLR2, TLR3, TLR4, TLR7, TLR9, TLX2, TM4SF1, TMBIM4, TMED3, TMEM176A, TMEM176B, TMEM184C, TMIGD2, TMPRSS11D, TMPRSS2, TMPRSS4, TMSB15A, TMSB15B,
TNC, TNF, TNFAIP3, TNFAIP8, TNFRSF10A, TNFRSF10B, TNFRSF10D, TNFRSF11A, TNFRSF11B, TNFRSF12A, TNFRSF14, TNFRSF25, TNFRSF6B, TNFRSF8, TNFRSF9, TNFSF10, TNFSF11, TNFSF13, TNFSF13B, TNFSF14, TNFSF15, TNIP1, TOLLIP, TOMM40, TOMM70,
TP53, TP53BP2, TP53INP1, TP63, TP73, TPI1, TPK1, TPM4, TPO, TPSD1, TPTE2, TPX2, TRA2B, TRADD, TRAPPC2B, TRD, TRIM25, TRIM29, TRIM8, TRPC6, TRPM7, TRPV4, TRPV6, TSC1, TSC2,
TSC22D3, TSG101, TSHR, TSLP, TSPAN1, TST, TTR, TUBB3, TUBB4B, TUFT1, TWIST1, TWNK, TXN, TYMP, TYMS, TYROBP, U2AF1, UBC, UBD, UBE2I, UBE2Q2, UBE2Z, UBE3A, UBE4A, UBTF,
UCHL1, UCN3, UCP1, UCP2, UGT1A, UGT1A1, UGT2A1, UGT2B15, UGT2B17, UGT2B7, UMPS, UNC50, URI1, USP14, USP16, USP2, USP22, UTS2, UTS2R, VAMP7, VCAN, VCL, VDR, VEGFA, VEGFC,
VEGFD, VHL, VIM, VKORC1, VKORC1L1, VSIG1, VSIG4, VTA1, VTCN1, WASF2, WASF3, WDR36, WFDC2, WFIKKN1, WFIKKN2, WNK1, WNT1, WNT11, WNT16, WNT2, WNT5A, WT1, WWOX, WWTR1, XAF1,
XAGE1B, XDH, XIAP, XRCC1, XRCC5, XRCC6, XRN2, YAP1, YBX2, YBX3, YY1, ZBTB20, ZBTB7A, ZEB1, ZEB2, ZFAT, ZFP36, ZFX, ZNF185, ZNF468, ZNF582

Set: tissues
